Organism: Homo sapiens
Source: DisGeNET, curated associations
Class: Neoplastic Process

Associated genes (35):
- FGFR3 (fibroblast growth factor receptor 3): score 0.51; CGI, CTD; 0 papers
- TP53 (tumor protein p53): score 0.47; CGI; 0 papers
- CTNNB1 (catenin beta 1): score 0.41; CTD; 1 papers
- MTOR (mechanistic target of rapamycin kinase): score 0.40; CTD; 1 papers
- HRAS (HRas proto-oncogene, GTPase): score 0.40; CGI; 0 papers
- VEGFA (vascular endothelial growth factor A): score 0.32; CTD; 1 papers
- BIRC5 (baculoviral IAP repeat containing 5): score 0.31; CTD; 1 papers
- EGFR (epidermal growth factor receptor): score 0.31; CTD; 3 papers
- KRAS (KRas proto-oncogene, GTPase): score 0.31; CGI; 0 papers
- MYC (MYC proto-oncogene, bHLH transcription factor): score 0.31; CTD; 1 papers
- STAT3 (signal transducer and activator of transcription 3): score 0.31; CTD; 1 papers
- TERT (telomerase reverse transcriptase): score 0.31; CTD; 1 papers
- WNT2 (Wnt family member 2): score 0.31; CTD; 1 papers
- CCND1 (cyclin D1): score 0.30; CTD; 1 papers
- CASP8 (caspase 8): score 0.30; CTD; 1 papers
- CYLD (CYLD lysine 63 deubiquitinase): score 0.30; CTD; 1 papers
- ERCC1 (ERCC excision repair 1, endonuclease non-catalytic subunit): score 0.30; CTD; 1 papers
- HLA-DPB1 (major histocompatibility complex, class II, DP beta 1): score 0.30; CTD; 1 papers
- HLA-DPB2 (major histocompatibility complex, class II, DP beta 2 (pseudogene)): score 0.30; CTD; 1 papers
- HES1 (hes family bHLH transcription factor 1): score 0.30; CTD; 1 papers
- JAK2 (Janus kinase 2): score 0.30; CTD; 1 papers
- MTHFR (methylenetetrahydrofolate reductase): score 0.30; CTD; 1 papers
- NOTCH1 (notch receptor 1): score 0.30; CTD; 1 papers
- NOTCH2 (notch receptor 2): score 0.30; CTD; 1 papers
- POU4F1 (POU class 4 homeobox 1): score 0.30; CTD; 1 papers
- RARB (retinoic acid receptor beta): score 0.30; CTD; 1 papers
- WNT5A (Wnt family member 5A): score 0.30; CTD; 1 papers
- YY1 (YY1 transcription factor): score 0.30; CTD; 1 papers
- APOBEC3B (apolipoprotein B mRNA editing enzyme catalytic subunit 3B): score 0.30; CTD; 1 papers
- PIAS3 (protein inhibitor of activated STAT 3): score 0.30; CTD; 1 papers
- CLPTM1L (CLPTM1 like): score 0.30; CTD; 1 papers
- MIR501 (microRNA 501): score 0.30; CTD; 1 papers
- HOTAIR (HOX transcript antisense RNA): score 0.30; CTD; 1 papers
- MIR543 (microRNA 543): score 0.30; CTD; 1 papers
- ZNF667-AS1 (ZNF667 antisense RNA 1): score 0.30; CTD; 1 papers

Disease: Uterine Cervical Neoplasm
UMLS: C0007873
